Organism: Homo sapiens
Source: Enrichr library BioPlex 2017
Set type: proteins that physically interact with the named protein or belong to its complex
Resource: http://bioplex.hms.harvard.edu/

Genes (18):
CACNG2, EEF1A2, TIGD5, PPIAL4C, DCHS1, FAT3, PCDHGA11, PKN2, QNG1, INTS14, PCDH20, ACTBL2, MKS1, FAT4, ACTB, VPS13A, EFHD1, PPIAL4E

Gene set: PPIAL4G
